Organism: Caenorhabditis elegans
Source: WormBase phenotype annotations

Genes whose perturbation gives this phenotype (28):
- arl-8 (ADP-ribosylation factor-like protein 8B): (RNAi) WBPaper00054484
- atg-7 (Ubiquitin-like modifier-activating enzyme ATG7): (RNAi) WBPaper00054484
- B0261.5 (uncharacterized protein): (RNAi) WBPaper00054484
- B0261.6 (DUF4015 domain-containing protein;DUF4968 domain-containing protein): (RNAi) WBPaper00054484
- cdl-1 (Histone RNA hairpin-binding protein): (RNAi) WBPaper00005085
- ced-1 (Cell death abnormality protein 1): (allele) WBPaper00032272
- ced-2 (Cell death abnormality protein 2;SH3 domain-containing protein): (allele) WBPaper00032272; (RNAi) WBPaper00054484
- dyn-1 (Dynamin): (RNAi) WBPaper00027659
- his-11 (Histone H2B 1): (RNAi) WBPaper00005085
- his-12 (Histone H2A): (RNAi) WBPaper00005085
- his-13 (Histone H3): (RNAi) WBPaper00005085
- his-15 (Histone H2B 1): (RNAi) WBPaper00005085
- his-16 (Histone H2A): (RNAi) WBPaper00005085
- his-25 (Histone H3): (RNAi) WBPaper00005085
- his-42 (Histone H3): (RNAi) WBPaper00005085
- his-43 (Histone H2A): (RNAi) WBPaper00005085
- his-44 (Histone H2B 1): (RNAi) WBPaper00005085
- his-46 (Histone H4): (RNAi) WBPaper00005085
- his-56 (Histone H4): (RNAi) WBPaper00005085
- his-64 (Histone H4): (RNAi) WBPaper00005085
- his-9 (Histone H3): (RNAi) WBPaper00005085
- let-363 (Target of rapamycin homolog): (RNAi) WBPaper00054484
- lst-4 (PX domain-containing protein;Sorting nexin lst-4): (allele) WB:WBVar00251310
- rab-7 (Ras-related protein Rab-7a): (RNAi) WBPaper00054484
- unc-108 (Ras-related protein Rab-2): (allele) WBPaper00031470; (RNAi) WBPaper00031498
- vps-18 (Vacuolar protein sorting-associated protein 18 homolog): (allele) WBPaper00032272
- vps-33.1 (Vacuolar protein sorting-associated protein 33A): (allele) WB:WBVar00249375
- vps-39 (CNH domain-containing protein;Vacuolar protein sorting-associated protein 39 homolog): (allele) WB:WBVar00251168

Phenotype: cell corpse degradation variant
Variations in the process(es) that constitute cell corpse degradation within the engulfing cell compared to control.
Identifier: WBPhenotype:0010004
Parent terms: is a apoptosis variant
